Set: Foxj2
Species: Mus musculus (genes given as human orthologs)
Database: Harmonizome dataset JASPAR Predicted Mouse Transcription Factor Targets 2025
Description: forkhead box J2.  (NCBI Entrez Gene Database, 55810)
Link: https://ncbi.nlm.nih.gov/gene/60611
Set type: transcription factor
Association: target gene-transcription factor associations predicted using known transcription factor binding site motifs
Measurement: association by computational motif search

Genes (2500):
SPIN2B, SYCP3, PRAMEF7, VN1R5, PRL, OR8K3, ZNF34, OR5P2, IFNA7, CLDN34, OR4C15, OR5B3, TAS2R14, OR4A16, MRGPRX1, OR8G5, KRTAP4-5, SIRPB1, ALYREF, OR8H3, EIF1AY, SLCO1A2, OR2AG2, CSTA, SSX4B,
AADACL4, ZNF429, PCDHB5, FAM9B, KHDC1L, CYP3A5, OR10AG1, MNDA, H2AL3, OR14C36, OR5H15, OR2T5, DEFA6, OR10A3, PSMA2, MRPL32, OR4B1, PRSS2, OR10H2, KLRC1, SPOP, GZMB, GBP6, ZNF233, RBMY1D,
KRTAP4-3, OR7G2, MAGEA10, OR7E24, ENDOD1, OR5AN1, CYP4F12, SERPINB9, TAS2R10, SERPINA3, OR8D2, LOC107987479, POTEA, FPR2, HSD3B1, OR5D3, RPL29, KRTAP13-3, OR4X2, CFAP206, C1QTNF1, OR14A2, OR5T3, RDH16, OR2H1,
PLSCR1, OR7G1, LGI4, OR4D10, KRTAP10-11, SULT2A1, OR5T2, H2BC13, CHIA, KIF4B, OAS1, GIMAP6, PRR23B, SPATA31F1, PTDSS2, CES2, TRIM5, CDC5L, SSR2, MRPS35, OR6C6, ABCC9, LY6S, ISCA1, OR2Y1,
MAPK14, MTHFD2, OR5L1, CD300LF, H2BC4, VDAC2, F2RL2, GPR156, ATP8A2, ABCC2, ZNF845, TRIM43B, TTC14, RAB4A-AS1, RINT1, PAM16, OR5M3, EIF4A3, OR2A14, FBXW12, CCL21, OR4K15, RNASEH1, OR52N2, OR5AC2,
SYNGR1, CLEC2D, RGSL1, RAB18, LGALS3, ANG, OR13A1, AKR1B10, GLO1, USP48, LINC02610, OR4C45, CYP4B1, RIMBP3C, DHTKD1, ZFP42, OR2AJ1, ZPLD1, OR8D1, TRIM58, ATAD5, COLEC12, KLK1, OR4F17, HEBP1,
FAM234B, GPER1, HAVCR1, SPAG6, H4C15, UGT1A6, SERPINB6, KCNA4, TRIM61, AGXT, DUSP21, VN1R4, CLEC4C, LINC02560, H2AC4, CLSTN1, LMAN1, SAA4, OLFM3, CDK2AP1, WDR24, MMP27, PSMD14, OR7A17, PCDHA9,
RIOX2, MMP1, SERPINB5, CYP2A7, SPATA31G1, OR4C46, MTFR1, MOB1A, FGL1, TRIM6-TRIM34, SCAMP2, NOBOX, CPSF6, MAGEB18, OR3A1, TAF9, A1CF, RPL15, GPR87, IL11RA, LPIN2, OR51F1, TBC1D9, OR4C16, BCL2A1,
PCDHA8, CREB3L3, OR5C1, OR2A1, DEFB132, EXOSC4, ZNF780A, SLFN12L, OR7D4, SLC39A3, ENAM, MSN, HSPB6, DEGS1, GSDMC, NEK9, PHF11, SUSD6, POLR2K, CCDC200, RBM7, OR11H7, APOL3, FAIM, AZIN2,
FCMR, PDE4C, IST1, ZCWPW2, SESN3, MOB1B, CAV1, FAM227A, FAM216B, TMEM128, CELA3A, MPC1L, ATG14, CEP128, BACE1, SMG9, SAMSN1, OR2K2, GPRC5D, SERINC2, CAPZA1, DEFB136, CLEC18C, PZP, OR13G1,
CWC22, LRTM3, POT1, LRR1, KIR2DL4, ABCA6, SOCS6, CEP135, CRISP3, MTRF1, ZNHIT3, OR56A3, TAF4B, POC5, GLIPR1L2, ACAD10, RSRC2, TLR4, SGO2, OR6C76, BPNT1, ZNF383, ZBTB17, TAS2R13, OR4C12,
TMEM215, PEF1, MYO1E, DCAF8, ANAPC5, SAT2, RASA4B, MBOAT4, MAPRE2, SLC25A38, OR8U3, DDB2, ELL2, XIAP, OGFR, CES1, SERPINB3, PROSER3, ZNF25, SELENBP1, MRPS2, SYSRN, UCHL3, PPP6R2, TMT1A,
S100A9, CHRM4, OR5D18, LY6G5C, POLR3E, SPARCL1, NLRP9, NSUN5, MSRB2, NUP42, CSRP1, PBDC1, SLC22A9, OR5K3, TAF1B, RNASE10, TAAR8, CBY1, DDX19B, TCTN2, BFAR, ABT1, FBXO47, GMNN, DPH2,
FNDC7, MACC1, GP2, BTBD3, PHB1, ZNF212, CNTN5, CERCAM, RRS1, DYNLRB1, MRPL16, PRSS21, PGBD5, CCDC73, GP6, FAM117B, TRIM10, BBS1, TECPR1, HEATR4, ZC3H3, RRP1B, RASGRF2, UGT2A1, SERPINB1,
VPS72, TRIM60, OR4L1, SLC22A13, UBR3, TNFSF10, PCDHGA7, OR5K4, OR8B3, RNF122, MSANTD5, TECRL, OR9I1, OR5W2, UGT3A2, RTN2, OR56B2, CCDC66, TIGD2, CEP192, PTPN3, RNF7, SELPLG, RAD17, OR52R1,
OR10D3, RASSF4, GLRB, ADD3, MAGEB16, SMC5, DIPK1C, ADH7, PNKD, NRAS, PCDHGA5, CASP12, CBR1, FAM169A, SLC45A1, TACR3, CREBZF, CIMIP1, SCCPDH, TMEM232, POLR1B, CD79A, PTPRA, HDGF, PRKCSH,
OR4S2, PTTG1, ASB13, MAGEC3, AOC1, PLA2G2A, SREK1IP1, DEFB110, VPS36, OR5F1, SERPIND1, PTPRQ, PCDHB7, DIMT1, DSCAM, SPDYE21, OR9K2, PLA2G12A, MAP2K2, CUL5, ARPC1B, ADGRV1, CDA, PIAS3, DKK1,
GRK2, CAPN3, MUSK, BOD1L1, FLT4, CNGB3, CDH19, OR10Q1, VSIG2, CTAG1B, MASTL, POSTN, FHL2, SLC38A1, RAB23, SND1, MED6, MMP12, OR2D2, TMEM236, PRDX5, HYAL3, DYNLT2B, SLC35A5, ZNHIT6,
GCG, KAT6B, VWA5B2, PNLDC1, GBP2, MBLAC1, LCE5A, PNO1, PLS3, LAMP5, MGAM2, SHOC1, OR5M9, MCL1, SYTL2, SNRNP70, ZFP30, CPA1, TOMM20L, CFAP44, ATP6V1E1, ZMYM1, RAMAC, CALHM3, EYA3,
SLC38A6, HSD17B14, SMARCA4, TRMT5, TCF15, HSCB, CHCHD4, PLEKHF1, MRPL35, RBM33-DT, CHAMP1, EPOR, BBC3, PRPSAP2, ACAD9, RAB1A, OR51B6, UCMA, ZC3HC1, RNASE3, H1-3, GGT5, SNCA, RHOG, CEP78,
UGT1A7, OR1B1, TMEM212, KLRB1, OR52E6, CDC25C, ILDR2, ZZEF1, CYB5D2, PCMTD1, WDR70, CNOT6, NFKBIZ, EQTN, GOLT1A, YIF1B, ACTL6B, USP14, MTIF2, LIMS2, ZNF121, POLR2D, SRARP, RORA, MAP2K5-DT,
TMEM156, OR6F1, VAPB, ARMC12, SENP2, SLC26A8, ACBD5, SLC19A1, MGP, OR12D3, ACOT1, CARD6, CD200R1, RPAP3, OPRM1, OR5D14, PCDHA5, SECISBP2, TXNIP, GCNT1, SELENOT, STX19, MRPL44, WDFY1, CCR9,
XCL1, LNX1, PCDHGA9, MED21, FAM107B, CD28, HNRNPC, PLPP3, NANOS2, TRAF3IP2, ZDHHC18, CCL27, OR8K1, PECAM1, OR10X1, OR2A5, DSTN, TMEM177, OCEL1, PCDHB4, PCGF3, SHMT1, ELP3, GBP4, DNPH1,
RDH8, OR52N4, SNN, SPCS2, MINPP1, KNTC1, POLR1A, PKD1L3, BHMT, RABL2A, TSPO, PLCXD2, NEDD1, OR10Z1, TMEM167A, ADAM20, NLRP4, SCRN2, MTERF1, OR8D4, PRR32, PCDHA2, CXCL3, GTF2IRD2B, ABHD14A,
ABHD14B, SLC35D4, SFTPA2, OR8B12, GALP, GFPT1, H2AC21, QRFPR, PCDHGA10, SLC48A1, CIROZ, DNAH7, WDR62, SPCS3, TTPAL, RLF, KLHL31, OR5M1, SMIM31, ARMC2, TMPRSS7, RLIG1, HLA-DQB2, ACAD8, OR8K5,
LPIN3, GPLD1, CLRN3, RPS6KA5, SLC27A4, KLK6, OR56A4, MTMR14, HFE, PCDHGB7, RPL23, SYP, OR5AL1, ODAD3, ANTXRL, LDLR, PCDHA4, SLC29A1, KLKB1, SGK3, GTPBP10, EPSTI1, NT5C3A, CD36, LRIF1,
CD209, UBL4A, RTL3, CSTPP1, PDSS1, PEX19, BAG4, LSM1, BRIP1, SRSF10, MYL6B, MTAP, DHRS7, GNAT2, ATG2A, NR5A2, PHF20, LOC102724652, ADAM2, WASL-DT, LRRC66, DYNC2I2, PCDHA10, CSTF3, OGFRL1,
SAE1, ATG3, SRBD1, CCDC170, GID4, ISL2, KIF24, PCDHA11, SRP19, CNNM4, TSPYL4, RGS18, UBOX5, FASTKD5, ABCG2, RBM15, ALKBH5, FZR1, DTWD2, COX7B2, GRID2IP, RYK, HACD4, TGM3, ADGRF3,
CTSE, SLC35A1, FAM50B, RAB29, KDM8, APOF, RNF212B, LMF1, LYSMD3, APBB1IP, RNASEL, IFI35, SOS1, DACH2, THOC5, SPAM1, TSEN2, CHFR, ARMCX4, PARP6, SLC2A5, MAGEB2, HDHD3, MYO18A, RMND5B,
NVL, FAM177A1, AANAT, METTL5, KPNA3, SLC51B, RHBDF2, CKAP2, LGI2, PIGU, CLDN10, SLC33A2, CTSS, IGSF8, GTF3A, RMC1, MMP3, NUPR1, HMGCS1, FMO4, OR8A1, OR51Q1, TRPV2, UGT2A2, OR4E1,
CCNG2, PDZD9, TMPPE, GLB1, CACNB2, SAMD9L, AADACL3, MARCKS, GRN, MKRN2, PRORP, CCDC107, REG1B, HEATR5A, OR52A5, ZCCHC12, OR7G3, IL2, DYSF, ITK, ARHGAP29, FSBP, MAGIX, KCNH8, RXFP1,
ZSWIM8, CSNK2A2IP, SLC6A9, ATOH7, IRAK1BP1, OR2V2, DNAJC12, OR51L1, ZC2HC1A, OR4K1, CCDC198, ING3, IL22RA2, CGRRF1, TFB2M, CNST, ANXA10, SLPI, YIPF4, MYCT1, TAS2R39, NEK3, VSIG4, LRRD1, ZNF260,
DEFB105B, KRTAP3-3, SLITRK6, ZNF724, COPS2, ZBTB33, AWAT1, RCBTB1, DDI1, RRH, PKD2L2, PAN3, PXK, ACCSL, TSG101, GUCY2F, HNRNPF, SEMG2, SRSF1, FOXL1, CCNI, RSRP1, ELOVL6, TJAP1, RPAP2,
PRX, APLNR, ACTR5, POGZ, RNASE7, ARHGAP28, UNG, SMIM26, PEAR1, CNTN6, RIPK2, CETN3, CDCA8, MBIP, CYLC1, ODAD2, MCAT, ADSS2, MDH1B, GRIN3B, GDPD2, MED24, RGS20, SCN2A, ADCK5,
DIDO1, TRIM52, UBD, SRPX2, TDO2, DDI2, PLET1, UNC93B1, CREBRF, SLC34A2, BCL2L2, FCER2, OLA1, KBTBD6, FPR1, THOC2, BIN2, MRPL13, PTGER2, TM7SF3, ECI2, ERMAP, SPATA19, TMPRSS11D, NUP133,
CNPPD1, RETREG2, OR4K2, DEPDC1, NFAT5, ERBIN, HAPLN2, PCYT1B, RAPGEF2, FAM174A, STK4, TCIM, OR9G4, PMEL, OR1J4, SMIM10L1, GK5, RAG2, FYN, OR10S1, IL5RA, DYNC2I1, RIPOR3, SPTLC3, ZBTB12,
NKIRAS1, RSPO4, CRB1, CLRN1, CASD1, TFPI2, OR10G9, TMA16, IHO1, DNMT3B, MOGAT1, ARTN, ATAD1, ZNF475, TMEM207, BLK, BOLA1, RUBCNL, IFT88, USP53, SRP72, TFEC, CCDC181, MYH15, ZBTB10,
AGTPBP1, NAA35, TRMU, HOOK3, TC2N, MDM4, SLC25A31, OR52J3, ARMC3, GLIPR1L1, KCTD1, NEIL2, OR5AS1, TMC1, MIGA1, OR56B1, TPTE, GFAP, TRPV5, PGM1, SPPL2A, SASS6, NDN, DNAH8, TSSK4,
PRKAA1, SLC38A11, OR6C1, SH3BGRL, MICA, ATAD3A, FAM3B, LRRTM4, CBX1, CAV2, RRAD, CA1, FABP1, ERRFI1, OR2AK2, FNBP4, MRPS10, REXO5, MED23, MMGT1, FAM151B, STX18, BRDT, ATP5MGL, SLC24A4,
SLC25A27, FGB, DDX18, SPATA31H1, TAS2R46, MAGOHB, RIOK1, OTOR, OR51T1, RAB2A, PLA2G4C, ABCD4, RBM8A, LRIT2, CDH23, PDE6A, DMD, SUCLA2, ERVFRD-1, CD1D, TOMM34, PRDM14, CAMLG, RHAG, SMIM17,
RBFOX3, METTL16, GIMAP1, DMRT3, PLSCR4, FLG2, BUB1B-PAK6, SLC9A7, CCDC3, ZNF239, TBCB, CTSO, OR2V1, SLC25A26, CD59, OR10G6, H2AX, VWA2, TNFRSF11B, RRP9, CMC1, EIF4E3, CORO1A, TEX13D, WRN,
PYROXD1, RNF24, SLC25A46, RAD18, PRR11, ZNF511, SMG5, TMEM79, CLN6, PPIL2, MILR1, PCGF6, TUFM, CPA4, IL6, TUBGCP5, NSD3, MSTO1, PGLYRP2, ZBP1, ZNF83, CCDC180, ARHGEF6, FANCL, CISH,
ARHGEF2, CCR8, STX11, CCDC39, FGFR4, TRIM13, NDUFB8, CNTLN, LZTS1, AMBRA1, ERCC2, ADRA1A, CNOT7, HECA, OR6C75, ANKRD22, INPP4A, OR56B4, OR5P3, VPS4B, CMTM6, MPHOSPH6, COQ4, CDON, PLCH1,
SERINC1, CR2, ZNF541, CDH20, PGM3, ACADS, PRODH2, SLC9C2, ARID5B, PHKG1, KCNK2, CMTM8, CRAT, MOV10L1, GIPR, ANXA13, DPPA4, PTCD1, CPSF4, ACTC1, B3GALT2, CHRNA1, EGR1, SPINK9, DNASE2,
MIMS1, RNMT, ESPL1, CCNB3, PPARGC1A, EPYC, ZNF385B, SPATA18, UTP25, MTOR, USP7, DHRS7B, OPALIN, MYNN, NAALAD2, RPLP1, KLHDC8B, SLC6A5, EIF4G1, IFT80, IQCF6, PDCL2, TMPRSS11A, AQP4, BSCL2,
ACTL7A, PIK3CG, GEN1, SMC6, OR6C70, VHL, PCDHGB1, CSTF2T, PWWP3B, SLC60A2, NRCAM, BUB1B, EIF4ENIF1, CLEC9A, OR2B6, ALG13, UBE3C, IRGM, PLA1A, ZFAND1, PALM2AKAP2, TAS1R1, HSPE1, CFAP126, JAKMIP3,
ALG9, LRCH3, MED29, PAF1, POFUT3, TFAP2D, RBM4, STYX, HNMT, SPINK14, SLC1A7, GTF3C6, GADL1, FANCI, NUAK1, TMED2, PRKCI, EXOSC9, OR4C11, OOSP2, DAW1, OR52E2, SCN8A, NXPE2, TNFRSF10D,
NXT2, CTLA4, EMG1, APOBEC3H, NUF2, PTRH2, OTC, RABIF, PLSCR5, DGKB, TSLP, PCDHB16, DNAL1, MICU1, RBIS, RAB33B, LOC112694756, PSMB2, ORM2, LRRIQ4, TRAPPC13, SHLD3, RPF1, ATP8B4, ABCB1,
KLHL7, GRIN2D, DSG1, AGR2, IDI2, OR6B3, GSTM3, IFIT1B, VPS33B, CCDC70, SUDS3, ARHGEF12, BPIFA1, KRR1, CFAP107, NNT, COL5A2, PHEX, PDE1A, TIE1, SLC12A6, HSPG2, PEX7, LPA, CACNG3,
ZSWIM7, MUSTN1, ARRDC3, PDE6C, MAML3, OR52P1, KCTD4, OR2L13, DEFB128, UGCG, SNX9, PEX26, DEFB116, PTPRU, PEX14, WSCD2, ZNRF1, ADAMTS13, OR2T7, TMPRSS15, IPCEF1, OR11L1, DCN, TENT5D, LRRC19,
MORN4, SLCO1C1, RIMOC1, SERINC3, GLMN, OR8I2, TPRG1, ARIH2, EPGN, BAAT, ZNF22, TMEM60, CCDC150, ACTA2, PTK6, DHDH, SYCN, RNF20, TRAT1, RPL27A, AGPS, XIRP1, DCP2, SLC5A9, DEFB107A,
BPIFA3, LRRTM3, SPAG16, MBD4, SLC9A2, GID8, COMMD10, WEE1, BCL2L14, ARFGAP1, SLC11A1, PLB1, NUTF2, RBBP9, DEFB113, GNAT3, GCNT3, KIAA1210, PFDN4, CHCHD1, FMR1NB, NME6, ELK4, SMYD4, E2F7,
DPPA3, SCO1, ADPRM, CLEC10A, SLC7A3, CCDC62, UPK3B, FCER1A, MPRIP, RPL38, TMEM270, TAS2R40, TGDS, ZNF146, SLF1, C1S, GCA, SEMA3E, BRD8, KIF20A, GRB14, GPAM, TMEM238L, NUBP2, CDC7,
IFI44L, ATP6V1H, GPR34, ANKS4B, PNPLA3, DNAJC11, TLR1, SF3A3, BUB1, KDM5B, MARCHF5, FARS2, LYRM4, OR2T1, GRK5, RAP2B, SECISBP2L, LDB2, KLF4, ROS1, TTF1, AKIRIN2, CPAMD8, GNG11, RNASE6,
SRL, JKAMP, IL7R, PPP1R15B, RIN3, PDCL3, GABARAPL1, FTMT, MYSM1, ANGPTL3, SLCO6A1, P2RY14, VSIG1, PLXNA2, PHTF1, AEBP2, TMF1, TENT2, SPHK1, KCTD19, NUSAP1, YIPF1, RFC4, TAAR9, DRD3,
LAMA4, SYCP2, ATG101, SLC67A1, GOLPH3L, HEATR3, MBD3L1, MED12, TAFA1, TRIM55, VWA5A, RCAN1, BMP3, MAPKAP1, CCL20, SCGB3A2, SLC9B1, OR4F15, INSIG2, GPT2, M1AP, LMTK3, PINX1, PPY, CTSC,
LIPH, MMS22L, NLRP14, USP30, SRFBP1, GOLGA3, DMRTA1, RPTN, TRMT11, USP44, DNAJC5G, NBR1, RARB, C6orf89, PCDHGA8, CCDC89, TMEM183A, LANCL2, KCNJ15, RIPPLY2, OR1N1, INPP5K, FPGT-TNNI3K, MPG, GIMAP4,
HEXA, TUB, ACP6, MSX2, TCF7L2, NUP50, SHPRH, CENPW, PNPO, XRCC4, COPA, SCIN, LPAR6, TNP1, FBF1, PKIG, MCM4, RAB38, SULF1, POLDIP3, EPS15, ZNF775, BRMS1L, CPA2, PLCD4,
SEC22B, RPUSD2, KTI12, PBK, IL6ST-DT, SUMF1, PGLYRP3, ADAMTS20, DTHD1, CALU, XPOT, DGKK, ST7L, SAR1B, SEC24A, SPAG4, CYP27B1, ABCC5, IL9, UXS1, ELOVL5, CD24, GIMD1, RTP4, SLC35F5,
BOLA3, ST13, SRP9, DRP2, CYB5B, MIURF, SNPH, RERG, RAB44, VRK1, OR9A2, SFMBT2, SAXO1, NLRP6, IFNAR2, NDST3, L1CAM, CACNA2D3, ANKRD44, SERPINA1, DNASE2B, PSMC3, PPARG, TAX1BP1, CA9,
CD53, SLC10A2, SPMIP9, DDX11, PSMC6, TSPAN3, MIGA2, ANXA1, GORASP2, CDK14, KBTBD8, PMPCB, PCBD1, LARP7, ST6GALNAC1, PIH1D2, SRRM2, ZC4H2, UBE2V2, NBDY, TTC1, DUSP10, BRIX1, GABRG1, OR2W1,
MDFIC2, WEE2, OR10P1, SLC3A1, TMCO2, PCDHGA4, MPZL3, MSR1, TET1, CDKAL1, NOPCHAP1, DUSP4, NUDT9, ASPSCR1, UXT, FIGN, RTL8C, ENO1, PIK3C2G, MARCHF1, MAGEB6, MT3, SPINT4, FAM3D, SPMIP11,
NAMPT, SCPEP1, COX5A, PKD1L1, KIAA1549, PCDH17, OR2AP1, CENPL, SLFN11, DARS2, SPTSSA, VBP1, PI4K2B, CRYGS, COG4, PTPMT1, P4HA2, RNASE4, PHKG2, TMEM94, BLTP3B, OR6C74, MYG1, CSGALNACT2, GTF2F2,
AFAP1, TAAR2, TMX1, MAP4K5, ST8SIA3, RERGL, OR4Q3, LSMEM1, FRAT1, MPZ, KCNS1, PPT1, EVI2B, TMEM71, LDOC1, OR5I1, RBMXL1, MARS1, SKA2, TUBA3C, CYP4F2, MTERF2, TGIF2LY, RBM47, RHCE,
TRPC7, UPRT, LAMA1, LIPI, UFD1, CCDC172, MTA3, PDIA6, EXOSC10, BOD1L2, SUCLG1, TEKT1, CYLC2, GNG10, PCDHGA2, ART4, UBA1, CYP39A1, ANKRD37, PHTF2, SCGB2A1, NME7, AIF1, TMEM131, EIF3A,
GJA8, FKBP6, PDZD2, MORC1, GYS2, CCNYL1, EBAG9, YES1, CLDND2, SULT1E1, GIPC3, SNX19, PIKFYVE, IDH1, CHD1, RAET1E, MAT2B, POLM, ASCC1, ERFE, PCYT1A, CHAF1B, TRMT10C, CAND2, MED15,
RAI2, AP1G2, PNMA6F, GJE1, STT3A, ZNF628, RBM38, CDC34, CHMP1B, EPS8, RBM41, AP1M1, TAS2R42, OR6A2, ERAP1, SULT1B1, CPLANE2, WDR18, TTK, HTR1A, IPMK, AKR1C1, FBXO17, COASY, POM121L12,
DYNC2LI1, DNM1L, MYH14, SELENOK, GCDH, MBD3L5, SEC24C, AGBL2, UBXN4, TMEM220, RPL28, LY9, LYZL2, PCLAF, HIKESHI, OR13C8, CENPP, TRNT1, LRIG3, MTMR9, TM4SF19, LRRC25, TMEM140, GTPBP3, PTK2B,
TGM4, WDCP, CNTF, FRMD4A, METRN, KCTD18, PNISR, CD80, LEP, SEMA6D, LRRC51, PCBD2, TXLNB, MAGEL2, OR9H1, CDH15, SEPTIN14, FANCA, TADA1, EFEMP2, WARS2, EZH1, DENND6A, MRPL55, COX4I1,
CDK5RAP1, NAAA, TARS2, PPEF1, DNAJC17, ZFYVE19, SCOC, YJU2, SCN3A, ID4, CD247, BANK1, MBOAT1, PCDHGB2, ASB12, MGMT, APOBEC1, GLOD4, MRM3, TTC8, SERTAD1, OR2A4, RPF2, TP63, TSKS,
TTC5, RNPS1, RPL35, IFT56, RSPO3, WLS, SUN5, CHIT1, OR9Q2, NUMA1, RPTOR, AVL9, MAD1L1, NUDT1, LARP4, MARCHF8, PRR14, ARPC3, KLB, CCDC188, GPATCH3, PGAM4, SPINK5, ZNF202, UNC45B,
CEP43, MAPT, CD300LG, ALDH3A1, HINT1, POU2F3, BORCS5, SH2D1B, CHMP1A, TTLL2, FCHSD2, OR4C3, NKX2-3, IFI44, DCAF17, SLC25A18, CLEC4M, CAV3, IRF2BP1, MCOLN1, RPS19BP1, SELENON, CATSPERE, ITGB4, SLC5A12,
DAPK1, SMC4, OR52B2, MRPS18B, PPP1R10, OR8G3, GAP43, ATP6V0D1, CNOT11, GLRA2, TTC29, IBSP, KISS1, NAA15, DZANK1, ELOVL3, TEDDM1, TRIM56, DHRS7C, HERC1, CBX7, RNF103-CHMP3, KERA, TAF1A, DNTT,
RP1L1, FABP3, ADH1B, DPEP2NB, LRP11, OR4F29, JRK, IPO7, KDM1A, IDH3A, ADRA1B, GINM1, TREM2, SVOPL, LYRM2, FAM240B, RETNLB, ELAPOR2, ABCA4, PP2D1, PLD6, POLR1F, CCR3, DDX39A, RHOBTB1,
BCL11B, PRR5L, NEMP2, UBE2L5, SLC25A19, A3GALT2, SLC35E2B, CWC25, ACACA, TADA2A, GTF2A1, CRISP2, MMS19, GSAP, GDPD4, EIF3L, PLSCR3, SLX9, CAPZA2, RSBN1L, GTF2H2C, CSN1S1, PPAN-P2RY11, PFKFB2, GTSF1L,
GET1, JCHAIN, HSF2BP, CEP162, THRAP3, CSDE1, PIGC, PRKAG1, ZNF428, GSTM1, ACTBL2, CAGE1, TELO2, STN1, PRNP, PDHX, CFAP157, HIGD1C, PHKA1, NLRP3, STK24, CPEB2, GMPS, RUNX1, TAF10,
ANAPC15, GSTK1, MS4A2, LIAT1, PKIB, ST8SIA4, REEP4, TMEM126B, PREPL, STRC, SULT1C4, WDR77, SCN1A, BEST3, HACL2, NDUFA3, TMEM273, SMPDL3A, IL18RAP, PDCD7, XDH, NIPSNAP3A, OR10C1, MOGAT2, CERS1,
EPHX4, PHB2, TOP2A, ELAC1, ACSM1, PDIA3, CATSPER2, PLPPR5, TPST1, MYH3, ZNF398, DSPP, DCUN1D4, DUSP6, IGIP, UBE2A, SNRPD2, EIF2B2, TESK1, AKNAD1, MMD2, GTF2E2, RIPK1, ESR1, LYRM9,
PCDHGB5, LEFTY1, SSBP1, LRP1B, SAMM50, TYW2, POLK, RPS9, OR5B12, CCL23, DRC8, DPP8, CCDC14, APCS, RND2, ANGEL1, PCDHGA1, CLCA4, HSPB1, GAST, TTPA, TEX36, TRIM26, XRN1, PSMB1,
C1R, MFSD6L, TAC3, FAM170B, NUDC, CES3, TBL3, SPMIP2, ARL14, TTC33, RNASE9, KCNU1, ANXA11, PLAAT3, HDAC10, FGFR1, PRXL2C, MFAP5, ZNF516, RNF26, TBCCD1, DNAJB11, OR52N5, CNOT6L, OSR2,
MYT1, NDUFS4, SPACA1, CCNDBP1, P2RY13, TRIM50, NANS, SLC25A17, MTFR2, DDAH1, VWA3B, CBY3, OR1D2, MRPL50, USP25, TTC19, MYO6, ITCH, PCDHB9, SLC39A12, MTBP, ASB14, CCDC154, BRCA2, HMGXB4,
CCDC116, FJX1, OR51V1, KIF27, UBAP2L, PYCR2, ALPK3, RGMB, FGFR1OP2, WDR46, PFDN6, LLGL1, ANK3, LRGUK, TM4SF4, COLEC10, SCG2, TIAM1, FBXL2, SKA3, MRPL57, NFS1, ROMO1, SH3D19, TCEANC,
ZNF395, ASPN, KLRD1, CABLES1, BAZ2B, MARCHF7, IBA57, SLC6A20, ZFYVE1, NUP160, KCTD14, FICD, CD83, CAPZB, DHX32, TKTL2, AKR1D1, FOXI3, NDUFAF1, FXN, NSMCE1, HESX1, PLD3, ODF2L, REXO1,
SLC17A3, FASTKD2, GPR52, MRPL34, TRIM23, HEMK1, DNAH14, PRPF18, TESMIN, ARMH2, ATP5MC2, OPN1MW3, SMAD4, VGLL3, TRIM7, EIF4E, PON1, DROSHA, NMD3, CLRN2, NCBP1, AKT1S1, ZBTB20, DBR1, MEIOC,
TMEM219, GUSB, NRDC, FOXD1, SLC2A9, SERPINA9, PTH2R, CNRIP1, SHCBP1L, ACTRT3, FCHO2, CENPC, CEP120, CCNC, FBXO48, RHOXF1, AEN, BECN2, AP3M2, ADAT1, SLCO4C1, SWT1, ASAP3, FAM114A2, NLRP10,
MFAP3, CFAP74, HDGFL2, IQCK, RGS3, MOGS, SERPINA7, HABP4, RALGAPA1, SLC12A9, PGGHG, NDUFA9, PTGS1, NMI, KIFC1, ALG12, JMJD1C, OLIG3, IFT74, ACP5, NDP, PML, SPATA16, DCK, ZFYVE27,
FABP6, TIMM17A, HOPX, IDO1, MYB, EXOC2, RFWD3, DOT1L, ALDH3B2, NODAL, CXCR5, CPVL, MAP9, NEDD4, SCRN3, CIRSR, GEMIN5, HCAR3, HSPBAP1, S100A3, CFHR1, EIF4A2, SLCO2A1, PCDHA1, MUC15,
CA14, GNE, ERCC5, YPEL3, CCP110, SAP30BP, TMEM161A, RECQL5, TAS2R4, NMS, TNK1, RTKN2, OR4A47, COMMD2, NPY, SMIM8, CUBN, BRCC3, PTPRZ1, KLK12, FOXO1, TRPM7, SZT2, MED8, ATP6V0D2,
ZNF608, OR4E2, MRPS34, SARS2, WDR43, SLC45A3, SLC35B2, ATG4A, TLR6, SPATA6, MS4A6A, TGFBRAP1, PDE7B, POU2AF1, S100Z, ETV1, ISCU, SART3, IKBKG, FAM3A, DNAJC1, RPL22L1, HINT3, NDC80, GXYLT2,
OR8B4, FRA10AC1, HOXC6, SMCO4, OR6C2, POLR3B, MAK16, ZNF341, SIAH1, PROK1, SLK, KCNK13, AKAP4, RECQL, COX10, HRNR, GPR176, APOOL, ZNF605, KRTAP4-12, PGCKA1, MC3R, ZNF444, FCAMR, TPK1,
MPP4, PPP4R3C, ABCF3, VGLL1, CES4A, AKAP7, UBE2D3, BOC, ABTB1, NPY1R, BTAF1, NEUROD4, RPE65, SCML2, MFN1, MDFIC, RBM4B, DNAAF10, TTC32, FRMPD2, GNL3L, ZNF266, TMEM182, KYAT1, CDR2L,
TBC1D15, CNN1, OR10A2, EIF4E2, SPAST, BBS4, COX7A1, LENG8, HOXA6, TICRR, CCRL2, ENO4, CYP2R1, ASPRV1, TMEM243, ACSM3, MLC1, LCP2, CADM1, PID1, COX11, STXBP4, TLR2, ZSCAN22, CDC45,
RHBDD3, MSANTD2, VKORC1, ESCO2, TEX29, NUDT21, PUS10, SPATA17, BCL2L15, EMC7, RBMS2, WDSUB1, NUP43, CAMK4, ZNF345, ZBTB16, TMEM81, WDR44, CCDC42, LEAP2, OR2J2, TOR4A, ANKRD31, INTS6L, CLASP1,
ERCC3, FFAR4, TMEM147, MALRD1, LINGO4, P2RY6, ANXA9, BRCA1, PLEKHB2, L3MBTL4, PLD2, CCDC184, A4GNT, APOD, GTF3C5, DDO, MINDY4B, EBF2, GALNT11, RPH3A, RNF11, ACSL3, PLAC8, TMEM50A, OMG,
DZIP1, CWC27, ELMO2, MTURN, ATP2C2, SYNGAP1, OR1I1, USP4, TLE2, ZBBX, PHGDH, ECE1, TMEM260, RNF223, C1QTNF5, TNKS2, MRPL10, LRRC46, MEI1, NDUFB11, FAM237A, HUS1, CCDC32, CACFD1, FAM133B,
TM2D3, DPH1, H2AB2, ITGAV, CHST14, UTP3, ATP6V1F, H2BC5, RAB3IL1, CUL4B, GPR143, BCL2L11, IZUMO1R, SNRNP27, HECTD3, THG1L, PIK3R5, KLHDC3, RNASE1, PER3, TXK, XPNPEP3, LRCH2, HAO2, SRMS,
COPG2, ZDHHC19, NSUN3, ACER2, METRNL, NOX3, EYA1, KDM2B, HOXD9, NME8, FABP2, RNF103, PARD6G, NOL7, GPX1, KYAT3, CFI, MYADM, LGI3, ZBTB7A, SPAG1, MBTPS1, KRTDAP, FSHB, NOAZFP,
SUFU, HMGN5, LIPK, ARID1B, OR6N2, STING1, PLPPR1, TMEM268, ZSCAN26, DRC1, ZDHHC20, MPV17, SCN10A, AKR1E2, SELENOI, FYB2, CLDN25, CAB39L, CDK16, CALN1, SETDB2, PON2, ATL3, OTOGL, KLF17,
GYPC, RSBN1, CELF6, BDKRB2, DRC11L, H3C13, GPS2, CASR, EML1, YME1L1, TP53RK, TRPC5, BTN2A2, GOLM2, OR6Y1, ZFHX4, HLTF, ADGRF5, LGR4, ALDH4A1, OR6K6, RGS5, CPA6, PYGB, GBP5,
RAPGEF5, HEMGN, CORO6, MS4A4E, OR10AD1, KRT39, AATF, KCNA7, CKMT1B, TXLNA, NANOG, SH3RF2, PPP1R2C, RECK, GSKIP, CNGA4, SMIM10L2B, MDGA1, HSD17B12, NTN4, PCP4, OR6C65, MTHFD1, IKZF2, ERBB2
